abolished protein localization to non-growing cell tip
Schizosaccharomyces pombe, PomBase single-locus phenotype annotations

A cell phenotype observed in the vegetative growth phase of the life cycle in which the localization of a protein to the non-growing cell tip is abolished. The new cell tip formed upon cell division does not grow until after new end take-off.

Identifier: FYPO:0002859
Synonyms: abolished protein localisation to non-growing cell tip; abolished protein localization to new non-growing cell tip; abolished protein localization to non-growing cell end; abolished protein localization to non-growing cell tip during vegetative growth; protein localization to non-growing cell tip abolished
Parent terms: is a abnormal protein localization to cell tip during vegetative growth

Genes whose perturbation gives this phenotype (7):
- gef1 (RhoGEF for Cdc42 (Gef1)): gef1delta (deletion, microscopy) PMID:31719163
- mas5 (DNAJ domain-containing protein Mas5): mas5delta (deletion, microscopy) PMID:24146635
- nak1 (PAK-like kinase Nak1): nak1-125 (amino_acid_mutation, Not assayed or wild type, microscopy) PMID:16096637
- orb6 (serine/threonine protein kinase Orb6): orb6-25 (unknown, Not assayed or wild type, microscopy) PMID:16096637
- pmo25 (mo25 family protein Pmo25): pmo25-35 (amino_acid_mutation, Not assayed or wild type, microscopy) PMID:16096637
- ssa2 (heat shock protein Ssa2): ssa2delta (deletion, microscopy) PMID:24146635
- tea1 (cell end marker Tea1): tea1delta (deletion, microscopy) PMID:21652630
